STING mediated induction of host immune responses
Homo sapiens, miEAA, miRPathDB Reactome mature

microRNAs (1):
hsa-miR-100-5p
